Adenoma, Bile Duct
Homo sapiens, Harmonizome dataset CTD Gene-Disease Associations

Link: http://ctdbase.org/detail.go?type=disease&acc=MESH:D002759
Set type: disease
Association: gene-disease associations by manual literature curation
Measurement: association by literature curation

Genes (15):
- CYP7A1 (cytochrome P450 family 7 subfamily A member 1)
- EPHX1 (epoxide hydrolase 1)
- SMAD2 (SMAD family member 2)
- CBR1 (carbonyl reductase 1)
- TUBB4B (tubulin beta 4B class IVb)
- SIRT1 (sirtuin 1)
- NQO1 (NAD(P)H quinone dehydrogenase 1)
- CA2 (carbonic anhydrase 2)
- GRINA (glutamate ionotropic receptor NMDA type subunit associated protein 1)
- SCPEP1 (serine carboxypeptidase 1)
- ABCC3 (ATP binding cassette subfamily C member 3)
- ST3GAL5 (ST3 beta-galactoside alpha-2,3-sialyltransferase 5)
- SLCO1B3 (solute carrier organic anion transporter family member 1B3)
- PTPRD (protein tyrosine phosphatase receptor type D)
- LY6E (lymphocyte antigen 6 family member E)
